protein binding (GO:0005515)
Gallus gallus, miEAA, GO Annotations indirect mature

microRNAs (4):
gga-miR-124a-3p, gga-miR-221-3p, gga-miR-365-3p, gga-miR-375
